extranodal marginal zone lymphoma of mucosa-associated lymphoid tissue
Caenorhabditis elegans, Alliance of Genome Resources disease annotations

A marginal zone B-cell lymphoma that has material basis in mucosal tissue involved in antibody production.

Identifier: DOID:0050909
Synonyms: LYMPHOMA, MUCOSA-ASSOCIATED LYMPHOID TYPE; Lymphoma of Mucosa Associated Lymphoid Tissue; MALT lymphoma; MALT lymphoma of the dura; MALT LYMPHOMA, SOMATIC; mucosa associated lymphoid tissue lymphoma
Parent terms: is a marginal zone lymphoma
Evidence codes: IEA electronic annotation

Associated genes (2):
- exc-14 (RING-type domain-containing protein): implicated via orthology, IEA based on BIRC3 (Hsa)
- malt-1 (Mucosa-associated lymphoid tissue lymphoma translocation protein 1): implicated via orthology, IEA based on MALT1 (Hsa)
